Relations of Homo sapiens GFM1 in curated interaction databases, through Pathway Commons

GFM1 interacts with AARS2 (BioGRID) [PMID 32877691, 34079125]; ABCB7 (BioGRID) [PMID 32877691]; ACAD9 (BioGRID) [PMID 32877691]; ACAT1 (BioGRID) [PMID 32877691]; ACOT1 (BioGRID) [PMID 32877691]; ACOT2 (BioGRID) [PMID 32877691]; ACOT7 (BioGRID) [PMID 35008187]; ADRB2 (BioGRID) [PMID 23798571]; AFG3L2 (BioGRID) [PMID 32877691]; AIFM1 (BioGRID) [PMID 34079125]; AK4 (BioGRID) [PMID 32877691]; ALAS1 (BioGRID) [PMID 32877691]; ALDH2 (BioGRID) [PMID 32877691]; ANGEL2 (BioGRID) [PMID 32877691]; ANO7 (BioGRID) [PMID 32176628]; ARG2 (BioGRID) [PMID 32877691]; ASS1 (BioGRID) [PMID 35271311]; ATP5F1B (BioGRID) [PMID 32877691]; ATP5F1D (BioGRID) [PMID 32877691]; ATP5MF-PTCD1 (BioGRID) [PMID 32877691]; ATP5PB (BioGRID) [PMID 32877691]; ATP5PD (BioGRID) [PMID 32877691]; ATP5PF (BioGRID) [PMID 32877691]; ATP5PO (BioGRID) [PMID 32877691]; ATPAF1 (BioGRID) [PMID 32877691].
GFM1 interacts with AUH (BioGRID) [PMID 32877691]; AURKAIP1 (IntAct) [PMID 32737313]; BCL6 (BioGRID) [PMID 35008187]; BCS1L (BioGRID) [PMID 32877691]; BIRC3 (BioGRID) [PMID 30948266]; BOLA1 (BioGRID) [PMID 27499296]; C1QBP (BioGRID) [PMID 32877691]; C3 (BioGRID) [PMID 35831314]; C8orf82 (BioGRID) [PMID 32877691]; C9orf78 (BioGRID) [PMID 35241646]; CARS2 (BioGRID) [PMID 32877691]; CCDC90B (BioGRID) [PMID 32877691]; CDK5RAP1 (BioGRID) [PMID 32877691]; CFTR (IntAct) [PMID 36012204]; CHCHD1 (IntAct) [PMID 32737313]; CLPP (BioGRID) [PMID 31056398, 32628020, 32877691]; CLPX (BioGRID) [PMID 32877691]; COQ5 (BioGRID) [PMID 32877691]; COX4I1 (BioGRID) [PMID 32877691, 34079125]; COX8A (BioGRID) [PMID 34079125]; CS (BioGRID) [PMID 32877691, 34079125]; DAP3 (IntAct/BioGRID) [PMID 32737313, 32877691]; DBT (BioGRID) [PMID 32877691]; DHX30 (BioGRID) [PMID 32877691]; DLAT (BioGRID) [PMID 32877691].
GFM1 interacts with DLST (BioGRID) [PMID 32877691]; DUSP13A (BioGRID) [PMID 27432908]; DUSP13B (BioGRID) [PMID 27432908]; EARS2 (BioGRID) [PMID 32877691]; ECHS1 (BioGRID) [PMID 32877691]; ECI2 (BioGRID) [PMID 32877691]; ECSIT (IntAct/BioGRID) [PMID 26186194, 28514442, 32877691]; ECT2 (BioGRID) [PMID 31586073]; EEF1A1 (HPRD) [PMID 2556394]; EEF1B2 (HPRD) [PMID 2556394]; EEF1D (HPRD) [PMID 2556394]; EGLN3 (BioGRID) [PMID 26972000]; ELAC2 (BioGRID) [PMID 32877691]; ERAL1 (BioGRID) [PMID 32877691]; ETFA (BioGRID) [PMID 32877691]; ETFB (BioGRID) [PMID 32877691]; EXD2 (BioGRID) [PMID 32877691]; FASTKD1 (BioGRID) [PMID 32877691]; FASTKD2 (BioGRID) [PMID 32877691]; FASTKD3 (IntAct) [PMID 20869947]; FASTKD5 (BioGRID) [PMID 32877691]; FECH (BioGRID) [PMID 32877691]; FHIP2B (IntAct) [PMID 34882091]; FLAD1 (BioGRID) [PMID 32877691]; G3BP1 (IntAct) [PMID 34901782].
GFM1 interacts with GADD45GIP1 (IntAct/BioGRID) [PMID 32737313, 32877691]; GATB (BioGRID) [PMID 32877691]; GATC (BioGRID) [PMID 32877691]; GATD3 (BioGRID) [PMID 32877691]; GCDH (BioGRID) [PMID 32877691]; GLS (BioGRID) [PMID 32877691]; GLUD1 (BioGRID) [PMID 32877691]; GRPEL1 (BioGRID) [PMID 32877691]; GRSF1 (BioGRID) [PMID 32877691]; GTPBP10 (BioGRID) [PMID 32877691]; GTPBP6 (BioGRID) [PMID 32877691]; GUF1 (BioGRID) [PMID 32877691]; HADH (BioGRID) [PMID 32877691]; HADHA (BioGRID) [PMID 32877691]; HARS2 (BioGRID) [PMID 32877691]; HINT2 (BioGRID) [PMID 32877691]; HMG20B (HPRD) [PMID 2556394]; HNF4A (BIND) [PMID 14988562]; HNRNPAB (BioGRID) [PMID 32877691]; HNRNPDL (BioGRID) [PMID 32877691]; HNRNPL (BioGRID) [PMID 32877691]; HNRNPUL1 (BioGRID) [PMID 32877691]; HSD17B10 (BioGRID) [PMID 32877691]; HSDL2 (BioGRID) [PMID 32877691]; HSPD1 (IntAct/BioGRID) [PMID 28514442, 29568061, 33961781].
GFM1 interacts with HSPE1 (BioGRID) [PMID 32877691]; HTRA4 (IntAct/BioGRID) [PMID 31470122]; IARS2 (BioGRID) [PMID 32877691]; IBA57 (BioGRID) [PMID 32877691]; IDH3B (BioGRID) [PMID 32877691]; IMMP1L (IntAct/BioGRID) [PMID 31617661]; IMMP2L (IntAct/BioGRID) [PMID 31617661]; KGD4 (BioGRID) [PMID 32877691]; KIF14 (BioGRID) [PMID 31586073]; LARS2 (BioGRID) [PMID 32877691]; LETM1 (BioGRID) [PMID 32877691]; LGALS9 (BioGRID) [PMID 31995728]; LONP1 (BioGRID) [PMID 32877691]; LRPPRC (BioGRID) [PMID 32877691]; LRRK2 (IntAct) [PMID 31046837]; LYPLAL1 (BioGRID) [PMID 32877691]; LYRM4 (BioGRID) [PMID 32877691]; LYRM7 (BioGRID) [PMID 32877691]; MAGOHB (IntAct/BioGRID) [PMID 26496610]; MALSU1 (BioGRID) [PMID 33961781]; MAPK13 (IntAct) [PMID 19135240]; MCUR1 (BioGRID) [PMID 32877691]; MDH2 (BioGRID) [PMID 32877691]; ME2 (BioGRID) [PMID 32877691]; METTL17 (BioGRID) [PMID 32877691].
GFM1 interacts with MGME1 (BioGRID) [PMID 32877691]; MGST3 (IntAct) [PMID 29568061]; MMAB (BioGRID) [PMID 32877691]; MRM1 (BioGRID) [PMID 29568061]; MRM3 (BioGRID) [PMID 32877691]; MRPL1 (BioGRID) [PMID 32877691]; MRPL10 (IntAct/BioGRID) [PMID 32737313, 32877691]; MRPL11 (IntAct/BioGRID) [PMID 32737313, 32877691]; MRPL12 (IntAct/BioGRID) [PMID 28514442, 32737313, 32877691]; MRPL13 (IntAct/BioGRID) [PMID 32737313, 32877691]; MRPL14 (IntAct/BioGRID) [PMID 32737313, 32877691]; MRPL15 (IntAct/BioGRID) [PMID 32737313, 32877691]; MRPL16 (IntAct/BioGRID) [PMID 32737313, 32877691]; MRPL17 (IntAct/BioGRID) [PMID 32737313, 32877691]; MRPL18 (BioGRID) [PMID 32877691]; MRPL19 (IntAct/BioGRID) [PMID 32737313, 32877691]; MRPL2 (IntAct/BioGRID) [PMID 32737313, 32877691]; MRPL20 (IntAct/BioGRID) [PMID 32737313, 32877691]; MRPL21 (IntAct/BioGRID) [PMID 32737313, 32877691, 33961781]; MRPL22 (BioGRID) [PMID 32877691]; MRPL23 (IntAct/BioGRID) [PMID 32737313, 32877691]; MRPL24 (IntAct/BioGRID) [PMID 32737313, 32877691]; MRPL27 (IntAct/BioGRID) [PMID 32737313, 32877691]; MRPL28 (IntAct/BioGRID) [PMID 32737313, 32877691]; MRPL3 (IntAct/BioGRID) [PMID 32737313, 32877691].
GFM1 interacts with MRPL30 (IntAct/BioGRID) [PMID 32737313, 32877691]; MRPL32 (IntAct) [PMID 32737313]; MRPL33 (IntAct) [PMID 32737313]; MRPL34 (IntAct) [PMID 32737313]; MRPL35 (IntAct) [PMID 32737313]; MRPL36 (IntAct) [PMID 32737313]; MRPL37 (IntAct/BioGRID) [PMID 32737313, 32877691]; MRPL38 (IntAct/BioGRID) [PMID 32737313, 32877691]; MRPL39 (IntAct/BioGRID) [PMID 32737313, 32877691]; MRPL4 (IntAct/BioGRID) [PMID 32737313, 32877691]; MRPL40 (IntAct/BioGRID) [PMID 32737313, 32877691]; MRPL41 (IntAct/BioGRID) [PMID 32737313, 32877691]; MRPL42 (IntAct/BioGRID) [PMID 32737313, 32877691]; MRPL43 (IntAct/BioGRID) [PMID 32737313, 32877691]; MRPL44 (IntAct/BioGRID) [PMID 32737313, 32877691]; MRPL45 (IntAct/BioGRID) [PMID 32737313, 32877691]; MRPL46 (IntAct/BioGRID) [PMID 32737313, 32877691]; MRPL47 (IntAct/BioGRID) [PMID 32737313, 32877691]; MRPL48 (IntAct/BioGRID) [PMID 32737313, 32877691]; MRPL49 (IntAct/BioGRID) [PMID 32737313, 32877691]; MRPL50 (IntAct/BioGRID) [PMID 32737313, 32877691]; MRPL51 (IntAct/BioGRID) [PMID 32737313, 32877691]; MRPL52 (BioGRID) [PMID 32877691]; MRPL53 (IntAct/BioGRID) [PMID 32737313, 32877691]; MRPL54 (IntAct) [PMID 32737313].
GFM1 interacts with MRPL55 (IntAct/BioGRID) [PMID 32737313, 32877691]; MRPL57 (IntAct/BioGRID) [PMID 32737313, 32877691]; MRPL58 (IntAct/BioGRID) [PMID 32737313, 32877691]; MRPL9 (IntAct/BioGRID) [PMID 32737313, 32877691]; MRPS10 (IntAct/BioGRID) [PMID 32737313, 32877691]; MRPS11 (IntAct/BioGRID) [PMID 32737313, 32877691]; MRPS12 (IntAct/BioGRID) [PMID 32737313, 32877691]; MRPS14 (IntAct/BioGRID) [PMID 32737313, 32877691]; MRPS15 (IntAct) [PMID 32737313]; MRPS16 (IntAct/BioGRID) [PMID 32737313, 32877691]; MRPS17 (IntAct/BioGRID) [PMID 32737313, 32877691]; MRPS18A (IntAct/BioGRID) [PMID 32737313, 32877691]; MRPS18B (IntAct/BioGRID) [PMID 32737313, 32877691]; MRPS18C (IntAct/BioGRID) [PMID 32737313, 32877691]; MRPS2 (IntAct/BioGRID) [PMID 32737313, 32877691]; MRPS21 (IntAct/BioGRID) [PMID 32737313, 32877691]; MRPS22 (IntAct/BioGRID) [PMID 32737313, 32877691]; MRPS23 (IntAct/BioGRID) [PMID 32737313, 32877691]; MRPS24 (IntAct/BioGRID) [PMID 32737313, 32877691, 33961781]; MRPS25 (IntAct/BioGRID) [PMID 32737313, 32877691]; MRPS26 (IntAct/BioGRID) [PMID 32737313, 32877691]; MRPS27 (IntAct/BioGRID) [PMID 32737313, 32877691]; MRPS28 (IntAct/BioGRID) [PMID 32737313, 32877691]; MRPS30 (IntAct/BioGRID) [PMID 32737313, 32877691]; MRPS31 (IntAct/BioGRID) [PMID 32737313, 32877691].
GFM1 interacts with MRPS33 (IntAct/BioGRID) [PMID 32737313, 32877691]; MRPS34 (IntAct/BioGRID) [PMID 32737313, 32877691]; MRPS35 (IntAct/BioGRID) [PMID 32737313, 32877691]; MRPS5 (IntAct/BioGRID) [PMID 32737313, 32877691]; MRPS6 (IntAct/BioGRID) [PMID 32737313, 32877691]; MRPS7 (IntAct/BioGRID) [PMID 26344197, 32737313, 32877691]; MRPS9 (IntAct/BioGRID) [PMID 32737313, 32877691]; MRRF (BioGRID) [PMID 32877691]; MT-CO2 (BioGRID) [PMID 32877691]; MTERF3 (BioGRID) [PMID 32877691]; MTG2 (BioGRID) [PMID 32877691]; MTIF2 (BioGRID) [PMID 32877691]; MTMR7 (BioGRID) [PMID 28675297]; MTNAP1 (BioGRID) [PMID 32877691]; MTPAP (BioGRID) [PMID 32877691]; MTRES1 (BioGRID) [PMID 32877691]; MTRF1 (BioGRID) [PMID 32877691]; MTRF1L (BioGRID) [PMID 32877691]; MTRFR (BioGRID) [PMID 32877691]; MYC (BioGRID) [PMID 36424410]; NDUFA12 (BioGRID) [PMID 32877691]; NDUFA2 (BioGRID) [PMID 32877691]; NDUFA5 (BioGRID) [PMID 32877691]; NDUFA6 (BioGRID) [PMID 32877691]; NDUFA7 (BioGRID) [PMID 32877691].
GFM1 interacts with NDUFA9 (BioGRID) [PMID 32877691]; NDUFAB1 (BioGRID) [PMID 32877691]; NDUFAF1 (BioGRID) [PMID 32877691]; NDUFAF2 (BioGRID) [PMID 32877691]; NDUFAF3 (BioGRID) [PMID 32877691]; NDUFAF4 (BioGRID) [PMID 32877691]; NDUFAF5 (BioGRID) [PMID 32877691]; NDUFS1 (BioGRID) [PMID 32877691]; NDUFS2 (BioGRID) [PMID 32877691]; NDUFS3 (BioGRID) [PMID 27499296, 32877691]; NDUFS4 (BioGRID) [PMID 32877691]; NDUFS6 (BioGRID) [PMID 32877691]; NDUFS7 (IntAct/BioGRID) [PMID 28514442, 32877691, 33961781]; NDUFS8 (BioGRID) [PMID 32877691]; NDUFV1 (BioGRID) [PMID 32877691]; NDUFV2 (BioGRID) [PMID 32877691]; NDUFV3 (BioGRID) [PMID 32877691]; NFS1 (BioGRID) [PMID 32877691]; NGRN (BioGRID) [PMID 32877691]; NIPSNAP1 (BioGRID) [PMID 32877691]; NME4 (BioGRID) [PMID 32877691]; NNT (BioGRID) [PMID 32877691]; NT5DC2 (BioGRID) [PMID 32877691]; NTRK1 (BioGRID) [PMID 25921289]; NUBPL (BioGRID) [PMID 32877691].
GFM1 interacts with OAT (BioGRID) [PMID 32877691]; OGDH (BioGRID) [PMID 32877691]; OXA1L (BioGRID) [PMID 32877691]; OXCT1 (BioGRID) [PMID 32877691]; PAM16 (BioGRID) [PMID 32877691]; PARL (IntAct/BioGRID) [PMID 31617661]; PDE12 (BioGRID) [PMID 32877691]; PDHA1 (BioGRID) [PMID 32877691, 34079125]; PDHB (BioGRID) [PMID 32877691]; PDHX (BioGRID) [PMID 32877691]; PDK1 (IntAct/BioGRID) [PMID 29568061, 32877691]; PDK3 (BioGRID) [PMID 32877691]; PFDN5 (BioGRID) [PMID 33961781]; PHB1 (BioGRID) [PMID 27025967, 32877691]; PLD6 (BioGRID) [PMID 35007762]; PLEKHA4 (BioGRID) [PMID 31091453]; PMPCA (BioGRID) [PMID 32877691]; PMPCB (BioGRID) [PMID 32877691]; PNPLA8 (BioGRID) [PMID 32877691]; PNPT1 (BioGRID) [PMID 31536960, 32877691]; POLDIP2 (BioGRID) [PMID 32877691]; POLG (BioGRID) [PMID 32877691]; POLRMT (BioGRID) [PMID 32877691]; PPA2 (BioGRID) [PMID 32877691]; PPIF (BioGRID) [PMID 32877691].
GFM1 interacts with PRDX3 (BioGRID) [PMID 32877691]; PREPL (BioGRID) [PMID 32877691]; PRKN (BioGRID) [PMID 35256949, 35509820]; PRORP (BioGRID) [PMID 32877691]; PTCD3 (IntAct/BioGRID) [PMID 32737313, 32877691]; PYCR1 (BioGRID) [PMID 32877691]; PYCR2 (BioGRID) [PMID 32877691]; QRSL1 (BioGRID) [PMID 32877691]; RCC1L (BioGRID) [PMID 32877691]; RER1 (BioGRID) [PMID 35271311]; RHOG (BioGRID) [PMID 31871319]; RIGI (BioGRID) [PMID 32513696]; RPL23A (BioGRID) [PMID 26344197]; RTN4IP1 (BioGRID) [PMID 32877691]; SAR1B (BioGRID) [PMID 35271311]; SDHAF3 (BioGRID) [PMID 32877691]; SDHB (BioGRID) [PMID 32877691]; SHMT2 (BioGRID) [PMID 32877691]; SLC30A9 (BioGRID) [PMID 32877691]; SLIRP (BioGRID) [PMID 32877691]; SLX4 (IntAct) [PMID 19596235]; SMURF2 (IntAct) [PMID 18157088]; SND1 (BioGRID) [PMID 31536960]; SSBP1 (BioGRID) [PMID 32877691]; STOML2 (BioGRID) [PMID 32877691].
GFM1 interacts with SUCLA2 (IntAct/BioGRID) [PMID 28514442, 32877691]; SUPV3L1 (BioGRID) [PMID 32877691]; TACO1 (BioGRID) [PMID 32877691]; TBRG4 (BioGRID) [PMID 32877691]; TFAM (BioGRID) [PMID 32877691]; THEM4 (BioGRID) [PMID 32877691]; THNSL1 (BioGRID) [PMID 32877691]; TIMM44 (BioGRID) [PMID 32877691]; TP53 (BioGRID) [PMID 32807901]; TPM3 (IntAct/BioGRID) [PMID 30021884]; TRAP1 (BioGRID) [PMID 34079125]; TRIM55 (IntAct/BioGRID) [PMID 18157088]; TRIM63 (IntAct/BioGRID) [PMID 18157088]; TRIM67 (BioGRID) [PMID 36215168]; TRMT10C (BioGRID) [PMID 32877691]; TRMT61B (IntAct/BioGRID) [PMID 29568061, 32877691]; TRUB2 (BioGRID) [PMID 32877691]; TSFM (BioGRID) [PMID 32877691]; TUFM (BioGRID) [PMID 26344197, 32877691]; TWNK (BioGRID) [PMID 32877691]; UQCRFS1 (BioGRID) [PMID 33961781]; USP14 (BioGRID) [PMID 30425250]; VARS2 (BioGRID) [PMID 32877691]; VWA8 (BioGRID) [PMID 32877691]; WARS2 (BioGRID) [PMID 32877691].
GFM1 interacts with YARS2 (BioGRID) [PMID 33961781]; YBEY (IntAct/BioGRID) [PMID 28514442, 33961781]; ZRANB1 (BioGRID) [PMID 35944360].